# growth factor binding (GO:0019838)

Organism: Gallus gallus
Source: miEAA, GO Annotations indirect mature

microRNAs (1):
gga-miR-146b-3p
